# RNA secondary structure unwinding (GO:0010501)

Organism: Homo sapiens
Source: miEAA, GO Annotations indirect mature

microRNAs (683):
hsa-miR-513b-5p, hsa-miR-6511b-5p, hsa-miR-7106-3p, hsa-miR-548f-3p, hsa-miR-5571-5p, hsa-miR-93-5p, hsa-miR-6798-5p, hsa-miR-455-5p, hsa-miR-548w, hsa-miR-4647, hsa-miR-5193, hsa-miR-8089, hsa-miR-615-3p, hsa-miR-548n, hsa-miR-512-3p, hsa-miR-3115, hsa-miR-539-3p, hsa-miR-342-5p, hsa-miR-328-3p, hsa-miR-520d-5p, hsa-miR-186-3p, hsa-miR-8485, hsa-miR-323a-5p, hsa-miR-6811-5p, hsa-miR-302a-3p,
hsa-miR-1248, hsa-miR-3910, hsa-miR-6873-5p, hsa-miR-130b-3p, hsa-miR-548ab, hsa-miR-1226-5p, hsa-miR-6790-3p, hsa-miR-466, hsa-miR-503-5p, hsa-miR-6856-3p, hsa-miR-1249-5p, hsa-miR-548p, hsa-miR-19a-3p, hsa-miR-10b-3p, hsa-miR-130a-3p, hsa-miR-548c-3p, hsa-miR-145-3p, hsa-miR-944, hsa-miR-3129-5p, hsa-miR-33a-5p, hsa-miR-4715-3p, hsa-miR-4779, hsa-miR-3940-5p, hsa-miR-5688, hsa-miR-214-3p,
hsa-miR-7703, hsa-miR-31-3p, hsa-miR-1275, hsa-miR-4282, hsa-miR-1237-5p, hsa-miR-625-5p, hsa-miR-146a-3p, hsa-miR-520b-3p, hsa-miR-4721, hsa-miR-548d-5p, hsa-miR-4526, hsa-miR-4447, hsa-miR-498-5p, hsa-miR-6791-3p, hsa-miR-520c-3p, hsa-miR-3692-5p, hsa-miR-5094, hsa-miR-1255b-5p, hsa-miR-5187-5p, hsa-miR-4295, hsa-miR-5007-3p, hsa-miR-5006-3p, hsa-miR-30d-5p, hsa-miR-1178-3p, hsa-miR-4256,
hsa-miR-2467-3p, hsa-miR-5582-3p, hsa-miR-326, hsa-miR-107, hsa-miR-6127, hsa-miR-675-5p, hsa-miR-4651, hsa-miR-7-2-3p, hsa-miR-300, hsa-miR-6852-5p, hsa-miR-4495, hsa-miR-32-5p, hsa-miR-548e-5p, hsa-miR-504-3p, hsa-miR-873-5p, hsa-miR-4789-5p, hsa-miR-4667-5p, hsa-miR-939-3p, hsa-miR-4698, hsa-miR-124-3p, hsa-miR-548au-5p, hsa-miR-6868-3p, hsa-miR-652-3p, hsa-miR-4263, hsa-miR-202-5p,
hsa-miR-3619-3p, hsa-miR-3652, hsa-miR-6837-3p, hsa-miR-548ad-5p, hsa-miR-142-3p, hsa-miR-4722-5p, hsa-miR-519d-3p, hsa-miR-3672, hsa-miR-3197, hsa-miR-92a-3p, hsa-miR-939-5p, hsa-miR-6836-5p, hsa-miR-548an, hsa-miR-221-3p, hsa-miR-7110-5p, hsa-miR-3921, hsa-miR-541-3p, hsa-miR-548c-5p, hsa-miR-548as-5p, hsa-miR-6751-5p, hsa-miR-6777-3p, hsa-miR-516b-3p, hsa-miR-1237-3p, hsa-miR-4325, hsa-let-7d-5p,
hsa-miR-6858-5p, hsa-miR-4496, hsa-miR-193b-3p, hsa-let-7g-5p, hsa-miR-92b-5p, hsa-miR-26b-5p, hsa-miR-367-3p, hsa-miR-1324, hsa-miR-4680-5p, hsa-miR-6883-5p, hsa-miR-218-5p, hsa-miR-4433b-3p, hsa-miR-6797-5p, hsa-miR-6129, hsa-miR-8055, hsa-miR-5008-5p, hsa-miR-4436b-3p, hsa-miR-1257, hsa-miR-4690-3p, hsa-miR-4797-5p, hsa-miR-651-5p, hsa-miR-8075, hsa-miR-548ae-5p, hsa-miR-6758-5p, hsa-miR-199b-5p,
hsa-miR-491-3p, hsa-miR-4740-3p, hsa-miR-1193, hsa-miR-1343-5p, hsa-miR-4723-5p, hsa-miR-223-5p, hsa-miR-3616-3p, hsa-miR-6511a-3p, hsa-miR-548l, hsa-miR-5579-5p, hsa-miR-3663-5p, hsa-miR-6895-5p, hsa-miR-526b-3p, hsa-miR-4306, hsa-miR-129-5p, hsa-miR-4308, hsa-miR-4776-5p, hsa-miR-33a-3p, hsa-miR-181b-2-3p, hsa-miR-486-3p, hsa-miR-3135b, hsa-miR-181d-5p, hsa-miR-330-3p, hsa-miR-4472, hsa-miR-4524a-3p,
hsa-miR-374b-3p, hsa-miR-6808-5p, hsa-miR-34b-5p, hsa-miR-6747-5p, hsa-miR-4522, hsa-miR-548f-5p, hsa-miR-455-3p, hsa-miR-548am-5p, hsa-miR-4731-5p, hsa-miR-372-3p, hsa-miR-29a-3p, hsa-miR-524-5p, hsa-miR-412-3p, hsa-miR-2277-3p, hsa-miR-1298-3p, hsa-miR-181c-5p, hsa-miR-4653-5p, hsa-miR-548ay-5p, hsa-miR-6889-5p, hsa-miR-4272, hsa-miR-25-3p, hsa-miR-5692a, hsa-miR-4312, hsa-miR-3941, hsa-miR-3605-5p,
hsa-miR-24-3p, hsa-miR-627-5p, hsa-miR-194-5p, hsa-miR-4680-3p, hsa-miR-654-5p, hsa-miR-3620-3p, hsa-miR-6832-3p, hsa-miR-6765-5p, hsa-miR-17-5p, hsa-miR-190a-3p, hsa-miR-6734-5p, hsa-miR-8079, hsa-miR-6508-5p, hsa-miR-197-3p, hsa-miR-605-3p, hsa-miR-6879-5p, hsa-miR-6771-3p, hsa-miR-578, hsa-miR-6506-5p, hsa-miR-383-3p, hsa-miR-4426, hsa-miR-940, hsa-miR-767-3p, hsa-miR-4466, hsa-miR-7162-5p,
hsa-miR-324-5p, hsa-miR-106b-5p, hsa-miR-4440, hsa-miR-4524a-5p, hsa-miR-5685, hsa-miR-548h-5p, hsa-miR-6838-5p, hsa-miR-187-5p, hsa-miR-640, hsa-miR-8064, hsa-miR-103a-3p, hsa-miR-3613-3p, hsa-miR-551b-5p, hsa-miR-6752-3p, hsa-miR-5589-5p, hsa-miR-5580-3p, hsa-miR-20b-5p, hsa-miR-30a-5p, hsa-miR-8063, hsa-miR-34a-5p, hsa-miR-6719-3p, hsa-miR-548av-5p, hsa-miR-4744, hsa-miR-4766-3p, hsa-miR-1207-5p,
hsa-miR-6848-5p, hsa-let-7b-5p, hsa-miR-92a-2-5p, hsa-miR-6803-5p, hsa-miR-222-3p, hsa-miR-548e-3p, hsa-miR-4728-5p, hsa-miR-6747-3p, hsa-miR-802, hsa-miR-6817-5p, hsa-miR-548ak, hsa-miR-3163, hsa-miR-106a-3p, hsa-miR-6825-5p, hsa-miR-34c-3p, hsa-miR-5003-3p, hsa-miR-92a-1-5p, hsa-miR-4509, hsa-miR-7158-3p, hsa-miR-4304, hsa-miR-18a-5p, hsa-miR-6878-5p, hsa-miR-99a-5p, hsa-miR-525-5p, hsa-miR-212-5p,
hsa-miR-421, hsa-miR-6821-3p, hsa-miR-548aj-5p, hsa-miR-516a-3p, hsa-miR-4634, hsa-miR-513b-3p, hsa-miR-3942-5p, hsa-miR-761, hsa-miR-4665-5p, hsa-miR-195-3p, hsa-miR-520d-3p, hsa-miR-373-3p, hsa-miR-4741, hsa-miR-596, hsa-miR-619-5p, hsa-miR-548az-5p, hsa-miR-302c-5p, hsa-miR-5582-5p, hsa-let-7i-5p, hsa-miR-4699-3p, hsa-miR-4639-3p, hsa-miR-641, hsa-miR-143-5p, hsa-miR-3175, hsa-miR-4769-3p,
hsa-miR-548ap-5p, hsa-miR-744-5p, hsa-miR-4690-5p, hsa-miR-106a-5p, hsa-miR-583, hsa-miR-301a-5p, hsa-miR-454-3p, hsa-miR-576-5p, hsa-miR-4441, hsa-miR-4646-5p, hsa-miR-582-5p, hsa-miR-1295a, hsa-miR-6165, hsa-miR-3166, hsa-miR-6131, hsa-miR-6782-5p, hsa-miR-4756-5p, hsa-miR-6077, hsa-miR-6513-3p, hsa-miR-1306-5p, hsa-miR-126-5p, hsa-miR-302b-3p, hsa-miR-6793-5p, hsa-miR-4643, hsa-miR-20a-5p,
hsa-miR-6807-5p, hsa-miR-6133, hsa-miR-3120-3p, hsa-miR-302e, hsa-miR-6742-3p, hsa-miR-4686, hsa-miR-4695-5p, hsa-miR-4717-5p, hsa-miR-21-5p, hsa-miR-186-5p, hsa-miR-302c-3p, hsa-miR-6792-5p, hsa-miR-1277-5p, hsa-miR-4682, hsa-miR-4266, hsa-miR-5002-5p, hsa-miR-184, hsa-miR-6507-5p, hsa-miR-1910-3p, hsa-miR-4420, hsa-miR-6756-5p, hsa-miR-362-3p, hsa-miR-6514-3p, hsa-miR-4703-5p, hsa-miR-6776-3p,
hsa-miR-4314, hsa-miR-320a-3p, hsa-miR-4507, hsa-miR-937-5p, hsa-miR-548t-5p, hsa-miR-548i, hsa-miR-211-5p, hsa-miR-6782-3p, hsa-miR-449c-5p, hsa-miR-382-3p, hsa-miR-4716-3p, hsa-miR-381-3p, hsa-miR-2115-5p, hsa-miR-6737-5p, hsa-miR-3691-3p, hsa-miR-6841-3p, hsa-miR-323a-3p, hsa-miR-4692, hsa-miR-320c, hsa-miR-548x-5p, hsa-miR-602, hsa-miR-4427, hsa-miR-7844-5p, hsa-miR-4635, hsa-miR-149-5p,
hsa-miR-6125, hsa-miR-548k, hsa-miR-204-5p, hsa-miR-4755-5p, hsa-miR-4659a-3p, hsa-miR-548az-3p, hsa-miR-1304-3p, hsa-miR-6812-5p, hsa-miR-4684-5p, hsa-miR-660-3p, hsa-miR-433-5p, hsa-miR-335-5p, hsa-miR-4666a-5p, hsa-miR-3180-5p, hsa-miR-1976, hsa-miR-4512, hsa-miR-653-3p, hsa-miR-3617-5p, hsa-miR-215-5p, hsa-miR-325, hsa-miR-6834-3p, hsa-miR-100-3p, hsa-miR-148b-3p, hsa-miR-542-5p, hsa-miR-4786-3p,
hsa-miR-6822-5p, hsa-miR-4777-3p, hsa-miR-6795-5p, hsa-miR-876-3p, hsa-miR-181a-5p, hsa-miR-3649, hsa-miR-7-1-3p, hsa-miR-4525, hsa-miR-6785-5p, hsa-miR-3679-5p, hsa-miR-769-3p, hsa-miR-548ar-3p, hsa-miR-4279, hsa-miR-4756-3p, hsa-miR-3690, hsa-miR-5585-5p, hsa-miR-6781-5p, hsa-miR-505-3p, hsa-miR-7112-5p, hsa-miR-8054, hsa-miR-1825, hsa-miR-505-5p, hsa-miR-1255a, hsa-miR-6794-5p, hsa-let-7c-3p,
hsa-miR-3133, hsa-miR-548at-5p, hsa-miR-6811-3p, hsa-miR-6750-5p, hsa-miR-4697-5p, hsa-miR-15a-5p, hsa-miR-1468-3p, hsa-miR-3678-3p, hsa-miR-6804-5p, hsa-miR-6754-3p, hsa-miR-151a-5p, hsa-miR-301b-5p, hsa-miR-8081, hsa-miR-1304-5p, hsa-miR-16-5p, hsa-miR-1286, hsa-miR-219b-3p, hsa-miR-4524b-3p, hsa-miR-4662b, hsa-miR-378a-3p, hsa-miR-4739, hsa-miR-19b-3p, hsa-miR-877-3p, hsa-miR-590-5p, hsa-miR-6828-3p,
hsa-miR-199b-3p, hsa-miR-150-5p, hsa-miR-3121-3p, hsa-miR-559, hsa-miR-6763-5p, hsa-miR-4722-3p, hsa-miR-603, hsa-miR-6769a-5p, hsa-miR-7151-3p, hsa-miR-4668-3p, hsa-miR-7113-3p, hsa-miR-484, hsa-miR-6887-5p, hsa-miR-216b-3p, hsa-miR-4644, hsa-miR-146b-5p, hsa-miR-6890-5p, hsa-miR-203b-3p, hsa-miR-6890-3p, hsa-miR-342-3p, hsa-miR-6074, hsa-miR-497-5p, hsa-miR-6847-3p, hsa-miR-6887-3p, hsa-miR-3660,
hsa-miR-4270, hsa-miR-122-5p, hsa-miR-4514, hsa-miR-624-3p, hsa-miR-5010-5p, hsa-miR-543, hsa-miR-3934-5p, hsa-miR-623, hsa-miR-95-5p, hsa-miR-155-5p, hsa-miR-4328, hsa-miR-3666, hsa-miR-329-3p, hsa-miR-6843-3p, hsa-miR-181b-3p, hsa-miR-495-3p, hsa-miR-520a-3p, hsa-miR-93-3p, hsa-miR-548o-5p, hsa-miR-6819-5p, hsa-miR-3680-3p, hsa-miR-646, hsa-miR-4485-5p, hsa-miR-31-5p, hsa-miR-4689,
hsa-miR-6870-5p, hsa-miR-3915, hsa-miR-3919, hsa-miR-192-3p, hsa-miR-4262, hsa-miR-3918, hsa-miR-6829-3p, hsa-miR-148a-3p, hsa-miR-4999-3p, hsa-miR-3191-5p, hsa-miR-302f, hsa-miR-6730-3p, hsa-miR-4632-5p, hsa-miR-548aq-5p, hsa-miR-132-3p, hsa-miR-942-5p, hsa-miR-23a-5p, hsa-miR-424-5p, hsa-miR-26a-5p, hsa-miR-6079, hsa-miR-181b-5p, hsa-miR-1227-3p, hsa-miR-149-3p, hsa-miR-301b-3p, hsa-miR-18a-3p,
hsa-miR-4433a-3p, hsa-miR-6866-5p, hsa-let-7f-5p, hsa-miR-5680, hsa-miR-520a-5p, hsa-miR-4757-5p, hsa-miR-520e-3p, hsa-miR-4785, hsa-miR-138-5p, hsa-miR-144-3p, hsa-miR-6875-3p, hsa-miR-4763-3p, hsa-miR-6856-5p, hsa-miR-671-5p, hsa-miR-548a-3p, hsa-miR-5089-5p, hsa-miR-6835-5p, hsa-miR-504-5p, hsa-miR-6752-5p, hsa-miR-4675, hsa-miR-6504-3p, hsa-miR-15b-5p, hsa-miR-1251-5p, hsa-miR-510-3p, hsa-miR-5689,
hsa-miR-1-3p, hsa-miR-6834-5p, hsa-miR-6793-3p, hsa-miR-1224-5p, hsa-miR-6511b-3p, hsa-miR-4284, hsa-miR-4528, hsa-miR-363-3p, hsa-miR-6132, hsa-miR-545-3p, hsa-miR-3675-3p, hsa-miR-185-5p, hsa-miR-8085, hsa-miR-1297, hsa-miR-6848-3p, hsa-miR-6893-5p, hsa-miR-6727-3p, hsa-miR-548ar-5p, hsa-miR-4719, hsa-miR-192-5p, hsa-miR-4664-5p, hsa-miR-7843-5p, hsa-miR-301a-3p, hsa-miR-4294, hsa-miR-6735-5p,
hsa-miR-608, hsa-miR-219a-2-3p, hsa-miR-1245a, hsa-miR-6794-3p, hsa-miR-6777-5p, hsa-miR-6510-5p, hsa-miR-7109-5p, hsa-miR-3908, hsa-miR-548j-5p, hsa-miR-130b-5p, hsa-miR-764, hsa-miR-4488, hsa-miR-6071, hsa-miR-6846-5p, hsa-miR-125a-3p, hsa-miR-4714-5p, hsa-miR-8067, hsa-miR-6731-5p, hsa-miR-1827, hsa-miR-506-5p, hsa-miR-6130, hsa-miR-6828-5p, hsa-miR-6820-5p, hsa-miR-548aw, hsa-miR-4252,
hsa-miR-5011-5p, hsa-miR-548a-5p, hsa-miR-3123, hsa-miR-548b-5p, hsa-miR-6511a-5p, hsa-miR-378a-5p, hsa-miR-877-5p, hsa-miR-195-5p, hsa-miR-6089, hsa-miR-485-3p, hsa-miR-4700-5p, hsa-miR-548y, hsa-miR-4430, hsa-miR-214-5p, hsa-miR-16-2-3p, hsa-miR-199a-3p, hsa-miR-92b-3p, hsa-miR-548bb-5p, hsa-miR-185-3p, hsa-let-7c-5p, hsa-miR-410-3p, hsa-miR-1185-5p, hsa-miR-4768-3p, hsa-miR-6754-5p, hsa-miR-302d-3p,
hsa-miR-7159-5p, hsa-miR-2682-5p, hsa-let-7a-5p, hsa-miR-6864-3p, hsa-miR-517-5p, hsa-miR-7111-5p, hsa-miR-5187-3p, hsa-miR-1911-5p, hsa-miR-4795-3p, hsa-miR-6783-3p, hsa-miR-6744-3p, hsa-miR-4438, hsa-miR-6778-3p, hsa-miR-7977, hsa-miR-337-3p, hsa-miR-4727-5p, hsa-miR-137-3p, hsa-miR-4746-3p, hsa-miR-212-3p, hsa-miR-4465, hsa-miR-6827-5p, hsa-miR-8066, hsa-miR-6755-3p, hsa-miR-548g-5p, hsa-miR-4803,
hsa-miR-3664-5p, hsa-miR-6878-3p, hsa-miR-4799-5p, hsa-miR-6766-5p, hsa-miR-199a-5p, hsa-miR-5698, hsa-miR-629-3p, hsa-miR-376a-3p, hsa-miR-548v, hsa-miR-3192-5p, hsa-miR-4524b-5p, hsa-miR-892b, hsa-miR-3144-5p, hsa-miR-4659b-3p, hsa-miR-204-3p, hsa-miR-30c-5p, hsa-miR-33b-5p, hsa-miR-6842-5p, hsa-miR-152-3p, hsa-miR-1343-3p, hsa-let-7e-5p, hsa-miR-2115-3p, hsa-miR-1321, hsa-miR-3619-5p, hsa-miR-23b-5p,
hsa-miR-101-3p, hsa-miR-6769b-5p, hsa-miR-3150a-3p, hsa-miR-628-3p, hsa-miR-423-3p, hsa-miR-4510, hsa-miR-658, hsa-miR-892c-5p
